PATU8988T
Homo sapiens, Harmonizome dataset CCLE Cell Line Gene CNV Profiles

Set type: cell line
Association: gene-cell line associations by copy number variation of gene across cell lines
Measurement: copy number variation by microarray

High copy number (293):
NRIP1, PAK4, IFNL2, FBXO27, SYCN, NCCRP1, ACP7, IFNL3, RBBP8, MIR4741, FBXO17, MRPS12, CCER2, SARS2, NFKBIB, CABLES1, RMC1, RIOK3, NPC1, ANKRD29, SLC35D4, TTC39C, LAMA3, GMFG, LRFN1,
IFNL1, CLEC18C, MIR4530, ZFP36, MED29, PAF1, SAMD4B, HRH4, MIR320C2, CABYR, IMPACT, ZNF829, OSBPL1A, ZNF260, LOC728752, LOC644189, ZFP82, ZNF566, ZNF567, ZNF345, ZNF790-AS1, ZNF790, ZNF382, ZNF461, ZNF529,
MIR1-2, MIR133A1, PLEKHG1, ZNF568, ZNF420, RASGRP4, TSLIG3C, ZNF850, AKAP7, DOCK1, LINC01013, ARG1, CCN2, OR2A4, CTAGE9, MED23, ENPP3, ZNF585A, ZNF585B, ZNF383, LOC284412, ZNF573, MAP4K1, EIF3K, PSMD8,
RYR1, GGN, SPRED3, MIB1, LGALS4, LGALS7, CAPN12, LGALS7B, ANKRD20A11P, ENPP1, LIPI, LOC100631378, ZNF571, ZNF607, ZFP30, ZNF781, LOC644554, WDR87, SPINT2, PPP1R14A, DPF1, YIF1B, CATSPERG, C19orf33, KCNK6,
SIPA1L3, ECH1, HNRNPL, RINL, ACTN4, HSPA13, ABCC13, SAMSN1, SAMSN1-AS1, LOC388813, ZFP14, ZNF875, ZNF793, ZNF570, ZNF540, ZNF571-AS1, SIRT2, RBM11, ZNF527, ZNF569, GATA6, CTAGE1, ZMYM5, MOXD1, BET1L,
CIMAP1A, ADAM29, F13A1, CFAP96, CCDC110, UFSP2, PDLIM3, LRP2BP, ANKRD37, FAT1, LINC00290, ACSL1, NLRP6, PGGHG, SLED1, IFITM5, LOC731424, MIR3945, RIC8A, DUSP8, GLRA3, KRTAP5-AS1, KRTAP5-4, KRTAP5-1, KRTAP5-2,
IFITM2, STOX2, PKP3, SIGIRR, ANO9, IFITM1, IFITM3, SIRT3, LINC01093, HELT, SCT, DRD4, CDHR5, B4GALNT4, PTDSS2, TLR3, SPATA4, SPCS3, KRTAP5-3, BRSK2, PSMD13, SORBS2, TRAPPC11, RWDD4, MGC45800,
CASP3, RNH1, CENPU, TOLLIP-DT, MUC2, TOLLIP, MUC5B, HRAS, LRRC56, LMNTD2, RASSF7, MIR210HG, MIR210, POLR2L, SLC25A22, CRACR2B, CEND1, SNORA52, PIDD1, RPLP2, TSPAN4, CD151, PNPLA2, CLDN22, CLDN24,
MUC6, CHID1, IRF7, ING2, LOC389247, CDKN2AIP, AP2A2, LOC100272216, TMEM80, EPS8L2, LOC171391, GATD1, DEAF1, LOC728175, ASB5, WDR17, PTEN, EPB41L2, CFAP97, SLC25A4, MTNR1A, AGA, SNX25, MIR1305, GTF2H2C_2,
GTF2H2C, LOC143666, PHRF1, TALDO1, ENPP6, WWC2-AS2, CIBAR1P2, TENM3, KCNQ1DN, KCNQ1OT1, NEIL3, IRF2, DCTD, VEGFC, KCNQ1, TRIML2, ZFP42, TRIML1, FLJ38576, F11, ATP9A, F11-AS1, SALL4, MIR4276, CDKN1C,
CYP4V2, KLKB1, LOC339975, CARS1, SNORA54, NAP1L4, PHLDA2, MRGPRE, MRGPRG-AS1, MRGPRG, OSBPL5, KRT20, SLC67A1-AS, SLC67A1, MIR4756, NFATC2, MIR3194, OR7E12P, ZNF195, WWC2, ART5, SUMO1P1, KRT12, DOK5, CHRNA10,
ART1, KRTAP2-1, KRTAP2-2, KRTAP1-3, KRTAP1-1, PFDN4, KRTAP3-1, KRTAP1-5, KRT23, KRT39, KRT10, KRT28, KRTAP3-3, KRTAP3-2, KRT40, KRT10-AS1, ZFP64, OR51A2

Low copy number (449):
KCNJ4, TMEM201, AP4B1, NLRP2, DCLRE1B, ANK2, ZNF267, SMARCA4, SLC37A3, PVALB, COL26A1, TXNDC11, RFX4, LOC100287944, SHISA6, ZNF18, MIR744, LINC00466, INO80E, DOC2A, GOLGA8A, ADAMTS6, PTGER3, CWC27, DNAH9,
ST8SIA1, AOPEP, TRAP1, CREB5, RFX3, KATNIP, APOL1, SRL, EP300, RPTOR, HSD17B4, ESR1, CREBBP, MAP2K4, PDE1C, ATXN7, LOC613038, BOLA2B, LOC606724, SLX1A-SULT1A3, SLX1A, SLX1B, LOC388242, SULT1A4, SLX1B-SULT1A4,
SULT1A3, BOLA2, FOXP2, TBC1D3H, SLC35E2A, CDK11B, CDK11A, OCA2, LRRC37A2, SMG1P2, RAB6B, MIR1233-1, MIR1233-2, PLXNC1, AGAP6, RBM47, RFPL4A, TRPM3, NSF, REG1B, PRODH, REG3G, LRRC37A, TBC1D3C, HDHD5,
NEB, CCL4L1, CCL4L2, TOB1, WFIKKN2, TOB1-AS1, DOK6, FCGR1CP, KCNJ2-AS1, GPRC5C, CD300A, LINC00923, ME2, GRID2, CD300LB, SOX9, GPR142, BTBD17, SNORD104, SNORA50C, DNAI2, KCNJ2, KCNJ16, PRR29, ICAM2,
KCNH6, ACE, TCAM1P, PSMC5, FTSJ3, SMARCD2, GH1, SSTR2, COG1, VCF1, UTP18, SRRM4, KIF19, NXPH3, PHB1, APOH, CCL3L1, CCL3L3, MILR1, MIR3064, DDX5, MIR5047, POLG2, PLEKHM1P1, ARHGAP27P1,
CACNG5, SLC25A19, DCAF7, NME2, TACO1, NME1-NME2, NME1, SPAG9, LOC729683, LIMD2, STRADA, MAP3K3, MGC16275, RPL38, MIR3185, PRAC1, PRAC2, HOXB13, MIR196A1, HOXB9, CYB561, SLC38A8, LOC100287042, GGA3, MIF4GD,
MRPS7, EVC2, CSHL1, UNC13C, SCN4A, CD79B, ELAC1, CPSF4L, MTNAP1, SNAR-H, MRC2, NGFR, GNA13, AMZ2P1, MARCHF10, LINC00511, PECAM1, LRRC37A3, RGS9, PHOSPHO1, FLJ40194, CEP95, MIR634, CACNG1, CASKIN2,
TSEN54, TMEM94, MIR3678, LLGL2, CCDC47, CALCOCO2, GIP, ATP5MC1, UBE2Z, SNF8, NUP85, SUMO2, MIR636, JMJD6, METTL23, SRSF2, ST6GALNAC1, ST6GALNAC2, METTL2A, PSMD12, TBX2, LINC02875, TLK2, NACA2, TBX4,
ERN1, NT5C, ARMC7, NOL11, SNORA38B, C17orf58, MBTD1, AXIN2, KPNA2, CACNG4, FDXR, CDR2L, HID1, GRIN2C, OTOP2, USH1G, KCTD2, TBC1D3P2, EFCAB3, TTYH2, TTLL6, MIR3615, NHERF1, NAT9, CD300LF,
PRKAR1A, IGF2BP1, CHCT1, ARL17B, RHBDF2, PRPSAP1, UBALD2, SNORD1A, SNORD1B, SNORD1C, SNHG16, GNGT2, ABI3, DDX42, AANAT, SPHK1, MYH9, CDC42EP4, APPBP2, GSG1L, TMEM132D, FBF1, JPT1, SLC16A5, HELZ,
BPTF, SMURF2, GRB2, LOC440461, EIF4A3, CBX4, CCDC40, ATP5PD, MRPL58, OTOP3, FADS6, SLC38A12, MIR635, WIPI1, TANC2, SMIM5, RECQL5, FOXJ1, RAB37, SYNGR2, AFMID, TK1, IL40, SOCS3, TMEM235,
BIRC5, LOC400620, MXRA7, ENPP7, MIR4739, PRCD, CYGB, AMZ2, MIR4737, DHX40, HEATR6, SCARNA20, UBE2O, STON1-GTF2A1L, ERLN, GTF2A1L, TRIM47, MRPL38, TRIM65, ZACN, GALR2, EVPL, CDK3, REG1A, ABCA9,
MIR4524A, MIR4524B, ABCA8, ABCA10, EXOC7, ENGASE, FLJ45079, SGSH, GAA, CARD14, CBX8, USP32, TUBD1, MED13, H3-3B, RNF157-AS1, RNF157, TMC6, TMC8, TNRC6C, B4GALNT2, RNFT1, CA4, WFDC21P, LOC653653,
MIR3186, RPS6KB1, ABCA5, SAP30BP, UNC13D, PPM1D, TEN1, TEN1-CDK3, ACOX1, ABCA6, INTS2, ENDOV, MIR4730, SNHG20, SLC26A11, CBX2, MIR4740, PCTP, SCARNA16, TMEM100, MMD, MIR4738, UNK, HLF, SLC16A6,
TBC1D3P1-DHX40P1, QRICH2, MFSD11, MIR4729, CANT1, LGALS3BP, C1QTNF1, C1QTNF1-AS1, MAP2K6, WBP2, FAAP100, GDPD1, SRP68, LINC00674, ZNF652, LINC01194, DNAH14, NPTX1, LOC100294362, TIMP2, CEP295NL, LOC100507351, TMEM105, LINC00482, MYO15B,
GALK1, BAHCC1, CNTNAP5, MECOM, SMG8, FSCN2, ACTG1, MTVR2, MIR3614, CSH2, WNT3, USP36, BRIP1, PGS1, CHMP6, ITGB4, BAIAP2-DT, ARSG, YPEL2, MXI1, COIL, PRR11, MIR301A, TEX2, DGKE,
TRIM25, CD300LD, CD300LD-AS1, NOG, GH2, WNT9B, STXBP4, SCPEP1, RPRML, MIR5089, RNF126P1, GOSR2, AKAP1, MIR454, SKA2, TSPAN10, PDE6G, OXLD1, CCDC137, NPLOC4, C17orf67, NDUFAF8, LINC00469, TEPSIN, MIR657,
MIR1250, MIR3065, MIR338, CEP112, MIR4316, H2BC18, GOLGA8B, MTMR4, SEPTIN4, ARL16, PPM1E, CEP131, PVALEF, SPATA32, MAP3K14-AS1, LOC649352, CSH1, CUEDC1, RNF213, ARHGAP27, CD300E, ANKFN1, LOC388692, RAD51C
